Organism: Homo sapiens
Source: DisGeNET, all sources
Class: Disease or Syndrome

Score 0.3 or more (10):
PMM2, SRD5A3, MPI, SLC35A2, MOGS, DPM1, DOLK, MPDU1, SLC35A1, FCSK

Score 0.1 to 0.3 (4):
- ALG1 (ALG1 chitobiosyldiphosphodolichol beta-mannosyltransferase)
- MAGT1 (magnesium transporter 1)
- TMEM165 (transmembrane protein 165)
- SRD5A3-AS1 (SRD5A3 antisense RNA 1)

Score below 0.1, mostly text-mined (88):
- PGM1 (phosphoglucomutase 1)
- ALG6 (ALG6 alpha-1,3-glucosyltransferase)
- COG8 (component of oligomeric golgi complex 8)
- ALG3 (ALG3 alpha-1,3- mannosyltransferase)
- COG6 (component of oligomeric golgi complex 6)
- DPAGT1 (dolichyl-phosphate N-acetylglucosaminephosphotransferase 1)
- PGM3 (phosphoglucomutase 3)
- MAN1B1 (mannosidase alpha class 1B member 1)
- ALG8 (ALG8 alpha-1,3-glucosyltransferase)
- ALG9 (ALG9 alpha-1,2-mannosyltransferase)
- APOC3 (apolipoprotein C3)
- MGAT2 (alpha-1,6-mannosyl-glycoprotein 2-beta-N-acetylglucosaminyltransferase)
- COG5 (component of oligomeric golgi complex 5)
- ALG12 (ALG12 alpha-1,6-mannosyltransferase)
- COG7 (component of oligomeric golgi complex 7)
- SERPINA1 (serpin family A member 1)
- DPM3 (dolichyl-phosphate mannosyltransferase subunit 3, regulatory)
- SLC35C1 (solute carrier family 35 member C1)
- ALPI (alkaline phosphatase, intestinal)
- ALPP (alkaline phosphatase, placental)
- CD47 (CD47 molecule)
- IAPP (islet amyloid polypeptide)
- STT3A (STT3 oligosaccharyltransferase complex catalytic subunit A)
- MAN1A1 (mannosidase alpha class 1A member 1)
- ATP6V0A2 (ATPase H+ transporting V0 subunit a2)
- LEMD3 (LEM domain containing 3)
- GOLPH3 (golgi phosphoprotein 3)
- SLC39A8 (solute carrier family 39 member 8)
- DHDDS (dehydrodolichyl diphosphate synthase subunit)
- RFT1 (RFT1 glycolipid translocator homolog)
- STT3B (STT3 oligosaccharyltransferase complex catalytic subunit B)
- ALG11 (ALG11 alpha-1,2-mannosyltransferase)
- AGA (aspartylglucosaminidase)
- AKR1B1 (aldo-keto reductase family 1 member B)
- APOB (apolipoprotein B)
- APRT (adenine phosphoribosyltransferase)
- SERPINC1 (serpin family C member 1)
- ATP6AP1 (ATPase H+ transporting accessory protein 1)
- BCHE (butyrylcholinesterase)
- BGN (biglycan)
- SERPINA6 (serpin family A member 6)
- DAG1 (dystroglycan 1)
- DCN (decorin)
- DDOST (dolichyl-diphosphooligosaccharide--protein glycosyltransferase non-catalytic subunit)
- DLD (dihydrolipoamide dehydrogenase)
- SLC26A3 (solute carrier family 26 member 3)
- F11 (coagulation factor XI)
- FXN (frataxin)
- FUT8 (fucosyltransferase 8)
- B4GALT1 (beta-1,4-galactosyltransferase 1)
- GPI (glucose-6-phosphate isomerase)
- HP (haptoglobin)
- IGF1 (insulin like growth factor 1)
- IGFBP5 (insulin like growth factor binding protein 5)
- ITGB2 (integrin subunit beta 2)
- LAD1 (ladinin 1)
- LAMP1 (lysosome associated membrane protein 1)
- LAMP2 (lysosome associated membrane protein 2)
- MFAP1 (microfibril associated protein 1)
- ATXN3 (ataxin 3)
- PYCR1 (pyrroline-5-carboxylate reductase 1)
- RAB1A (RAB1A, member RAS oncogene family)
- RNASE4 (ribonuclease A family member 4)
- SI (sucrase-isomaltase)
- ST3GAL3 (ST3 beta-galactoside alpha-2,3-sialyltransferase 3)
- SSR3 (signal sequence receptor subunit 3)
- SSR4 (signal sequence receptor subunit 4)
- TF (transferrin)
- TUSC3 (tumor suppressor candidate 3)
- DPM2 (dolichyl-phosphate mannosyltransferase subunit 2, regulatory)
- ST3GAL5 (ST3 beta-galactoside alpha-2,3-sialyltransferase 5)
- MGAM (maltase-glucoamylase)
- RXYLT1 (ribitol xylosyltransferase 1)
- NUS1P3 (NUS1 pseudogene 3)
- COG2 (component of oligomeric golgi complex 2)
- POFUT2 (protein O-fucosyltransferase 2)
- SLC35A3 (solute carrier family 35 member A3)
- CSGALNACT1 (chondroitin sulfate N-acetylgalactosaminyltransferase 1)
- TRAPPC11 (trafficking protein particle complex subunit 11)
- ALG13 (ALG13 UDP-N-acetylglucosaminyltransferase subunit)
- PGAP1 (post-GPI attachment to proteins inositol deacylase 1)
- VMA22 (vacuolar ATPase assembly factor VMA22)
- ALG2 (ALG2 alpha-1,3/1,6-mannosyltransferase)
- GFM1 (G elongation factor mitochondrial 1)
- PGAP3 (post-GPI attachment to proteins phospholipase 3)
- NUS1 (NUS1 dehydrodolichyl diphosphate synthase subunit)
- GRIN3A (glutamate ionotropic receptor NMDA type subunit 3A)
- PGR-AS1 (PGR antisense RNA 1)

Disease: Congenital Disorders of Glycosylation
UMLS: C0282577
